# Psychoses, Drug

Organism: Homo sapiens
Source: Harmonizome dataset DisGeNET Gene-Disease Associations
Set type: disease
Association: gene-disease associations curated from genetic association studies
Measurement: genetic association by data aggregation from genome-wide association and other genetic association studies

Genes (28):
- DRD2 (dopamine receptor D2)
- GRM2 (glutamate metabotropic receptor 2)
- SNCA (synuclein alpha)
- PICK1 (protein interacting with PRKCA 1)
- ESR1 (estrogen receptor 1)
- DRD1 (dopamine receptor D1)
- GSTP1 (glutathione S-transferase pi 1)
- COMT (catechol-O-methyltransferase)
- HTR2A (5-hydroxytryptamine receptor 2A)
- DPYSL2 (dihydropyrimidinase like 2)
- HPGDS (hematopoietic prostaglandin D synthase)
- RGS9 (regulator of G protein signaling 9)
- SIRT1 (sirtuin 1)
- ACE (angiotensin I converting enzyme)
- HTR6 (5-hydroxytryptamine receptor 6)
- HTR1A (5-hydroxytryptamine receptor 1A)
- DTNBP1 (dystrobrevin binding protein 1)
- SLC6A3 (solute carrier family 6 member 3)
- GCLM (glutamate-cysteine ligase modifier subunit)
- SOD2 (superoxide dismutase 2)
- AKT1 (AKT serine/threonine kinase 1)
- NPY1R (neuropeptide Y receptor Y1)
- CAMK2B (calcium/calmodulin dependent protein kinase II beta)
- PHB1 (prohibitin 1)
- CALR (calreticulin)
- ADORA2A (adenosine A2a receptor)
- OPRM1 (opioid receptor mu 1)
- NRG1 (neuregulin 1)

Link: https://www.disgenet.org/browser/0/1/0/C0033937
